Organism: Mus musculus
Source: Rat Genome Database disease ontology annotations
Evidence codes: IAGP association of genotype and phenotype; ISO sequence orthology

Genes annotated directly (2):
- Xdh (xanthine dehydrogenase): treatment, ISO PMID:17697859
- Hprt1 (hypoxanthine phosphoribosyltransferase 1): IAGP from MouseDO; ISO from CTD; ISO from OMIM; 3 more

Disease: Lesch-Nyhan syndrome
A purine-pyrimidine metabolic disorder characterized by mental retardation, spastic cerebral palsy, choreoathetosis, uric acid urinary stones, and self-destructive biting of fingers and lips that has material basis in mutation in the HPRT1 gene on chromosome Xq26.
Identifier: DOID:1919
Synonyms: choreoathetosis self mutilation hyperuricemia syndrome; choreoathetosis self mutilation syndrome; choreoathetosis self-mutilation syndromes; complete HGPRT deficiency disease; complete HPRT deficiencies; complete HPRT deficiency
Parent terms: is a X-linked recessive disease; is a syndrome; is a purine-pyrimidine metabolic disorder; is a Metabolic Brain Diseases, Inborn; is a X-Linked Intellectual Developmental Disorders
Child terms with annotated genes: Lesch-Nyhan Syndrome, Neurologic Variant (1)
